Planigale maculata sinualis: curated Gene Ontology annotations
Source: UniProt-GOA
Evidence codes: ISS sequence or structural similarity

mitochondrial inner membrane (cellular component, GO:0005743)
- MT-CYB (Cytochrome b): located in, ISS
